Organism: Mus musculus
Source: Gene Ontology annotations (part 1 of 4)
Aspect: cellular component
Evidence codes: EXP inferred from experiment; HDA high-throughput direct assay; IBA biological aspect of ancestor; IC inferred by curator; IDA direct assay; IEA electronic annotation; IGI genetic interaction; IMP mutant phenotype; IPI physical interaction; ISA sequence alignment; ISM sequence model; ISO sequence orthology; ISS sequence or structural similarity; NAS non-traceable author statement; TAS traceable author statement

Genes annotated directly (880):
- a: is active in, IBA | located in, EXP PMID:8449404; IEA; ISS; ISO
- A2ml1: located in, EXP PMID:30899053; IEA
- Abcc6: is active in, IEA; ISO PMID:28592560
- Abcg2 (ATP binding cassette subfamily G member 2 (Junior blood group)): is active in, IDA PMID:24727496
- Abo: is active in, ISO PMID:27871240 | located in, IEA
- Acan: located in, HDA (produced by fibroblast of cardiac tissue) PMID:24006456; ISO
- Ace: is active in, IDA PMID:18158355; IDA (part of metanephros) PMID:27649628; IBA; ISO; 1 more | located in, ISS; IEA; ISO
- Ace2: is active in, IDA PMID:26029927; IBA | located in, IEA; ISO
- Ache (acetylcholinesterase): is active in, IBA | located in, IDA PMID:16434405; IDA PMID:8626792; IEA; ISO
- Acp3: located in, ISS (part of cerebrospinal fluid; part of blood serum; part of seminal fluid); IEA; ISO
- Adam15: is active in, IBA | located in, HDA (produced by fibroblast of cardiac tissue) PMID:24006456
- Adam17: located in, TAS; IEA
- Adam9: is active in, IBA | located in, HDA (produced by fibroblast of cardiac tissue) PMID:24006456; IMP PMID:9920899; ISO
- Adamts13: located in, IDA PMID:15136581; IEA; ISO
- Adamts14: located in, IDA PMID:11741898
- Adamts15: located in, IDA PMID:24220035; IEA
- Adamts20: located in, IDA PMID:18454205; IEA
- Adamts5: located in, HDA (produced by fibroblast of cardiac tissue) PMID:24006456; IDA PMID:24220035
- Adamts9: located in, IDA PMID:18454205; IEA
- Adamtsl2: located in, IDA PMID:17509843; IEA
- Adcyap1: is active in, IEA; ISO | located in, IEA; ISO
- Adgrv1: located in, EXP PMID:15606908; IEA
- Adipoq: is active in, IBA | located in, IDA PMID:10444069; IDA PMID:11479628; IDA PMID:12087086; IDA PMID:12540600; 12 more
- Adissp: located in, IDA PMID:36496438; IEA
- Adm2: is active in, IBA; IEA; ISO | located in, ISS; IEA
- Adnp: located in, IDA PMID:10037502; ISO; IEA
- Aebp1: located in, EXP PMID:11438679; EXP PMID:15927179; HDA (produced by fibroblast of cardiac tissue) PMID:24006456; IEA
- Afp: located in, IDA PMID:12297623; IDA PMID:2456965; IDA PMID:67170; IEA; 1 more
- Ager (advanced glycosylation end product-specific receptor): is active in, IBA | located in, EXP PMID:16503878; IDA PMID:16503878; IEA; ISO
- Agrn: is active in, IDA PMID:18848351 | located in, IDA (part of cell of skeletal muscle) PMID:12165471; HDA (produced by fibroblast of cardiac tissue) PMID:24006456; TAS PMID:8653788; IDA PMID:9422725; 1 more
- Agt: is active in, IDA (part of islets of Langerhans) PMID:28559246; IBA; ISO | located in, IDA PMID:10425188; IDA (part of white adipocyte; part of plasma) PMID:11606482; IDA (part of plasma) PMID:7989296; TAS; 3 more
- Aimp1: located in, IDA PMID:17001013; EXP PMID:9770485; IEA; ISO
- Alb: is active in, IDA PMID:26541892 | located in, IDA (part of mammary gland milk) PMID:16106354; IDA PMID:4646766; IDA PMID:7798939; IEA; 1 more
- Aldoa (aldolase A, fructose-bisphosphate): located in, HDA (produced by fibroblast of cardiac tissue) PMID:24006456
- Alkal1: is active in, IEA; ISO | located in, ISS; IEA
- Alkal2: is active in, ISS; ISO | located in, ISS; IEA
- Alpi: is active in, ISO (part of epithelial cell; part of intestine) PMID:6619987
- Amh: is active in, IBA | located in, TAS; ISO; ISS; IEA
- Amy1 (amylase 1, salivary): is active in, IBA | located in, IDA PMID:6163812; IEA; ISO
- Amy2a5: is active in, IBA | located in, IDA PMID:6163812; ISS; IEA; ISO
- Ang: is active in, IBA | located in, IDA PMID:33758201; TAS; ISS; IEA; 1 more
- Ang4: is active in, IBA | located in, EXP PMID:12548285; IDA PMID:12548285; IEA; ISO
- Angpt1: located in, EXP PMID:8980223; IEA; ISO
- Angpt2: is active in, ISO | located in, HDA (produced by fibroblast of cardiac tissue) PMID:24006456; ISS; IEA; ISO
- Angptl2: located in, HDA (produced by fibroblast of cardiac tissue) PMID:24006456; IEA
- Angptl3: located in, EXP PMID:23918928; IEA; ISO; ISS PMID:10644446
- Angptl4 (angiopoietin-like 4): located in, IDA PMID:10698685; IDA PMID:10866690; EXP PMID:14583458; EXP PMID:15837923; 4 more
- Ank: is active in, IMP PMID:12817751
- Anxa1: located in, EXP PMID:25664854; ISS; IEA; ISO
- Anxa2: located in, HDA (produced by fibroblast of cardiac tissue) PMID:24006456
- Aoah: located in, EXP PMID:15155618; IEA; ISO
- Aoc1: is active in, ISO | located in, ISS; IEA; ISO
- Apela: located in, IDA PMID:28663440; ISS; IEA; ISO
- Apln: is active in, IBA; ISO | located in, ISS; IEA; ISO
- Apoa1: located in, IDA PMID:10357841; IDA PMID:11744719; IDA PMID:12859204; IDA PMID:14595002; 12 more
- Apoa2: located in, IDA PMID:1596514; IDA PMID:6403543; IDA PMID:9186920; TAS; 3 more
- Apoa4: located in, IDA PMID:7798939; IDA PMID:9186920; IDA PMID:9300780; TAS; 2 more
- Apob: is active in, ISO | located in, TAS; ISS; IEA; ISO
- Apoc1: located in, TAS; IEA; ISS
- Apoc3 (apolipoprotein C-III): located in, TAS; IEA; ISS; ISO
- Apoc4: located in, TAS; IEA
- Apoe: located in, IDA PMID:15269218; IDA (part of brain) PMID:20005821; IDA (part of brain; part of interstitial fluid) PMID:23640054; IDA PMID:7798939; 6 more
- Apoh: located in, IDA (part of plasma) PMID:11145969; IEA; ISO
- Apom: located in, IDA PMID:15793583; IEA; ISO
- Apon: is active in, IBA | located in, ISA PMID:15256496
- Areg: is active in, IDA PMID:23086930; IGI with Egfr PMID:30770250; IBA; ISO PMID:8702723 | located in, ISO; IEA
- Arsa: located in, HDA (produced by fibroblast of cardiac tissue) PMID:24006456; ISO; IEA
- Artn: is active in, IBA | located in, EXP PMID:15204970; IDA PMID:15204970; IEA; ISO
- Asah2: located in, IDA PMID:16126722; IEA; ISO
- Avp: is active in, IBA; ISO | located in, TAS; IEA; ISO
- AY074887: located in, IDA (part of mesenchymal stem cell; part of primary palate mesenchyme) PMID:16963447
- B2m: located in, HDA (produced by fibroblast of cardiac tissue) PMID:24006456; IEA; ISO
- Bdnf: is active in, IBA | located in, HDA (produced by fibroblast of cardiac tissue) PMID:24006456; TAS; ISS; IEA; 1 more
- Bglap: is active in, IMP PMID:20655470; IMP PMID:20655471; IDA PMID:24074871; IBA | located in, EXP PMID:17693256; IDA PMID:21324897; EXP PMID:21333348; TAS; 3 more
- Bglap2: is active in, IMP PMID:17693256; IMP PMID:20655470; IMP PMID:20655471; IDA PMID:24074871; 1 more | located in, IDA PMID:17693256; EXP PMID:21333348; IEA; ISO
- Bmp1: is active in, IBA | located in, HDA (produced by fibroblast of cardiac tissue) PMID:24006456; ISS; IEA; ISO
- Bmp2: is active in, IDA PMID:21976273; IBA; ISO | located in, IDA PMID:15110716; IEA; ISO
- Bmp4: is active in, IBA | located in, IDA PMID:17481601; IDA PMID:8358941; TAS; IEA; 1 more
- Bmp6: is active in, IBA | located in, HDA (produced by fibroblast of cardiac tissue) PMID:24006456; IEA; ISS; ISO
- Bmp7: is active in, IBA | located in, IDA PMID:12741987; IEA; ISO
- Bmper: located in, IDA PMID:12897139; HDA (produced by fibroblast of cardiac tissue) PMID:24006456; IEA; ISO
- Bpifa1 (BPI fold containing family A, member 1): is active in, IBA | located in, EXP PMID:23499554; ISS; IEA; ISO
- Bpifa2: located in, IDA PMID:2582349; IDA (part of plasma) PMID:28775000; IDA (part of saliva) PMID:28775000; IDA (part of urine) PMID:28775000; 2 more
- Bpifb9a: located in, EXP PMID:20368189; IEA; ISO
- Bpifc: is active in, IBA | located in, IEA; ISS
- Btc (betacellulin, epidermal growth factor family member): is active in, IDA PMID:21897861; IDA PMID:8456283; IBA; IEA; 2 more | located in, IEA
- Btd: is active in, IDA PMID:21051254; IBA | located in, HDA (produced by fibroblast of cardiac tissue) PMID:24006456; IEA
- C1qa: is active in, IBA | located in, HDA (produced by fibroblast of cardiac tissue) PMID:24006456; NAS PMID:28104818; ISS; IEA; 1 more
- C1qb: is active in, IBA | located in, HDA (produced by fibroblast of cardiac tissue) PMID:24006456; NAS PMID:28104818; ISS; IEA; 1 more
- C1qc: is active in, IBA | located in, HDA (produced by fibroblast of cardiac tissue) PMID:24006456; NAS PMID:28104818; ISS; IEA; 1 more
- C1ql2: is active in, IBA | located in, IDA PMID:18783346; IEA
- C1ql3: is active in, IBA | located in, IDA (part of CNS neuron (sensu Vertebrata); part of hippocampus) PMID:21262840; IEA
- C1ql4: is active in, IBA | located in, IDA PMID:23449976; IEA
- C1qtnf1: is active in, IBA | located in, IDA PMID:15231994; IDA (part of serum) PMID:18783346; IEA; ISO
- C1qtnf12: is active in, IBA | located in, IDA PMID:21849507; IDA (part of serum) PMID:22275362; IDA PMID:22275362; EXP PMID:22942287; 2 more
- C1qtnf2: is active in, IBA | located in, IDA PMID:15231994; IDA (part of serum) PMID:18783346; IEA
- C1qtnf3 (C1q and tumor necrosis factor related protein 3): is active in, IBA | located in, IDA PMID:11071891; IDA (part of serum) PMID:18783346; IDA (part of plasma) PMID:20952387; IEA
- C1qtnf5: is active in, IBA; ISO | located in, IDA PMID:17122142; IDA (part of serum) PMID:18783346; HDA (produced by fibroblast of cardiac tissue) PMID:24006456; IEA; 1 more
- C1qtnf6: is active in, IBA | located in, IDA PMID:18783346; IEA
- C1qtnf7: is active in, IBA | located in, IDA PMID:15231994; IDA PMID:18783346; IEA
- C1qtnf9 (C1q and tumor necrosis factor related protein 9): is active in, IBA | located in, IDA PMID:18783346; IDA PMID:23842676; IEA
- C1rl: is active in, IBA | located in, IDA PMID:12686506; IEA
- C2: located in, HDA (produced by fibroblast of cardiac tissue) PMID:24006456; IEA; ISS; ISO
- C3: is active in, IDA PMID:19411110; IBA; ISO | located in, IDA PMID:18292556; HDA (produced by fibroblast of cardiac tissue) PMID:24006456; IEA; ISS; 1 more
- C4a: located in, IDA PMID:1438267; IDA PMID:3023818; IDA PMID:8133084; IEA; 2 more
- C4b: is active in, IBA | located in, HDA (produced by fibroblast of cardiac tissue) PMID:24006456; IDA PMID:3023818; IEA; ISS; 1 more
- C9orf72: located in, IDA PMID:24549040; IEA; ISO
- Ca6: is active in, IBA | located in, IDA PMID:9858573; IEA; ISO
- Calca: is active in, IBA; ISO | located in, TAS PMID:7955356; IDA PMID:8735980; IDA (part of mammary gland) PMID:14765981; IEA; 2 more
- Calr (calreticulin): located in, IDA (part of egg cell) PMID:15136153; TAS; IEA; ISO
- Camp: is active in, IBA | located in, IEA; ISS; ISO; ISO PMID:21115716
- Cartpt: is active in, IBA | located in, IDA PMID:9590691; IEA; ISS; ISO
- Casp1: located in, IDA PMID:15190255
- Casp7: is active in, IDA PMID:35705808 | located in, IEA
- Cblif: is active in, IDA (part of stomach) PMID:14321840; IDA (part of ileum) PMID:14321840; IBA | located in, IEA; ISO
- Cbln1: is active in, IBA | located in, EXP PMID:17331201; IDA PMID:29782851; IEA
- Cbln2: is active in, IBA | located in, IDA PMID:17331201; EXP PMID:29782851; EXP PMID:34135511; IEA
- Cbln3: is active in, IBA | located in, IDA (part of cerebellum; adjacent to cerebellar granule cell) PMID:17030622; IGI with Cbln1 PMID:17331201; IEA
- Cbln4: is active in, IBA | located in, EXP PMID:17030622; EXP PMID:17331201; IDA PMID:17331201; IDA PMID:29782851; 1 more
- Ccdc3: is active in, IBA | located in, EXP PMID:20043878; IDA PMID:25605713; IEA
- Cck: is active in, IBA | located in, EXP PMID:23863714; IEA; ISO
- Ccl17: located in, EXP PMID:29871928; EXP PMID:30277599; IEA; ISO
- Ccl2: is active in, IBA | located in, IDA (part of serum) PMID:19139201; IDA PMID:22960654; IDA PMID:23395675; IDA PMID:23892723; 5 more
- Ccl22: is active in, IBA; IEA; ISO | located in, IDA PMID:23460747; IEA
- Ccl27a: is active in, IBA | located in, EXP PMID:10559234; IDA PMID:10588729; IEA
- Ccl3: is active in, IBA | located in, IDA (part of serum) PMID:19139201; IDA PMID:22960654; IDA PMID:23460747; TAS; 2 more
- Ccl4 (C-C motif chemokine ligand 4): is active in, IBA | located in, IDA PMID:22960654; IEA
- Ccl5 (C-C motif chemokine ligand 5): is active in, IBA | located in, IDA (part of keratinocyte) PMID:21148126; IDA PMID:22960654; IDA PMID:23460747; IEA; 1 more
- Ccl6 (C-C motif chemokine ligand 6): is active in, IBA; ISO | located in, IEA
- Ccl7: is active in, IBA | located in, IDA PMID:22960654; IEA
- Ccl8: is active in, IBA | located in, IDA PMID:23460747; IEA
- Ccl9: is active in, IBA; ISO | located in, IEA
- Ccn2: is active in, IBA | located in, IDA PMID:1888698; HDA (produced by fibroblast of cardiac tissue) PMID:24006456; IEA; ISO
- Ccn3: is active in, IBA | located in, EXP PMID:23705021; HDA (produced by fibroblast of cardiac tissue) PMID:24006456; EXP PMID:29287726; IDA PMID:38987585; 3 more
- Ccn4: is active in, IBA | located in, HDA (produced by fibroblast of cardiac tissue) PMID:24006456; IEA; ISS; ISO
- Ccn5: is active in, IBA | located in, IDA PMID:23359679; HDA (produced by fibroblast of cardiac tissue) PMID:24006456; IDA PMID:24451367; IEA; 1 more
- Cd109: located in, HDA (produced by fibroblast of cardiac tissue) PMID:24006456; IEA
- Cd14: is active in, IEA; ISO | located in, ISS; IEA; ISO
- Cd2: located in, IDA PMID:1383383
- Cd34: located in, IDA PMID:14597732
- Cd40lg: is active in, IBA; IEA; ISO | located in, ISS; IEA; ISO
- Cd5l: is active in, IBA | located in, EXP PMID:20519120; EXP PMID:23236605; IDA PMID:26726878; EXP PMID:9892623; 2 more
- Cd74: located in, IDA PMID:12417635; ISS; IEA; ISO
- Ceacam16: located in, EXP PMID:21368133; ISS; IEA; ISO
- Cer1: is active in, IBA | located in, IDA PMID:10748465; IDA PMID:9431803; IEA
- Ces1c: located in, IDA (part of serum) PMID:2571576; IDA PMID:2571576; IDA (part of serum) PMID:4084216
- Cfd: is active in, IBA; ISO; IEA | located in, IDA PMID:7592907; ISS; IEA; ISO
- Cfh: is active in, IDA PMID:17028856; IDA PMID:19411110; IDA PMID:20675597; IBA | located in, HDA (produced by fibroblast of cardiac tissue) PMID:24006456; ISS; IEA; ISO
- Cfhr4: is active in, IDA PMID:17028856; IBA | located in, IEA; ISO
- Cfi: located in, HDA (produced by fibroblast of cardiac tissue) PMID:24006456; IEA; ISO
- Cfp: located in, IDA PMID:18292556; ISS; IEA; ISO
- Chga: is active in, IBA | located in, EXP PMID:12388744; EXP PMID:21436258; EXP PMID:21537909; ISS; 2 more
- Chia1 (chitinase, acidic 1): is active in, IBA | located in, IC PMID:11085997; IEA; ISS; ISO
- Chlsn: located in, EXP PMID:38503280; IEA; ISO
- Chrd: is active in, IDA PMID:12810603; IBA | located in, IDA PMID:15780974; IEA
- Chrdl1: is active in, IDA PMID:30344043; IBA | located in, IEA
- Ckm: is active in, IBA | located in, IDA PMID:24177035; ISS
- Clcf1: is active in, ISS (part of CNTFR-CLCF1 complex); ISS (part of CRLF-CLCF1 complex); IBA; ISO | located in, ISS; ISS (part of CRLF-CLCF1 complex); ISS (part of CNTFR-CLCF1 complex); IEA; 1 more
- Clec2g: located in, IC PMID:12374791
- Clec3b: is active in, IBA | located in, TAS PMID:11604516; ISS; IEA; ISO
- Clstn1: located in, IDA PMID:11161476
- Clu: colocalizes with, ISS | is active in, IBA; ISO | located in, EXP PMID:12551933; HDA (produced by fibroblast of cardiac tissue) PMID:24006456; ISS; IEA; 1 more
- Cndp1: is active in, ISO | located in, ISS
- Cntf: is active in, IEA; ISO | located in, IDA PMID:15207851; IEA
- Cntfr: is active in, ISS (part of CNTFR-CLCF1 complex); IEA; ISO | located in, IEA
- Col11a1: located in, HDA (produced by fibroblast of cardiac tissue) PMID:24006456
- Col12a1: located in, HDA (produced by fibroblast of cardiac tissue) PMID:24006456
- Col14a1: located in, HDA (produced by fibroblast of cardiac tissue) PMID:24006456
- Col15a1: located in, HDA (produced by fibroblast of cardiac tissue) PMID:24006456; ISS; IEA; ISO
- Col18a1: located in, EXP PMID:10626789; HDA (produced by fibroblast of cardiac tissue) PMID:24006456; IEA; ISO
- Col1a1: located in, HDA (produced by fibroblast of cardiac tissue) PMID:24006456; IDA PMID:34368841; TAS; ISO; 1 more
- Col1a2 (collagen, type I, alpha 2): located in, IDA PMID:20053668; HDA (produced by fibroblast of cardiac tissue) PMID:24006456; IEA; ISO
- Col23a1: located in, TAS; ISO; IEA
- Col25a1: located in, ISS; IEA; ISO; ISO PMID:11927537
- Col2a1: located in, IDA PMID:12799063; IDA PMID:14614991; IEA; ISO
- Col3a1: located in, HDA (produced by fibroblast of cardiac tissue) PMID:24006456; IEA; ISO
- Col4a1: located in, HDA (produced by fibroblast of cardiac tissue) PMID:24006456; TAS
- Col4a2: located in, HDA (produced by fibroblast of cardiac tissue) PMID:24006456; TAS
- Col5a1: located in, HDA (produced by fibroblast of cardiac tissue) PMID:24006456
- Col5a2: located in, HDA (produced by fibroblast of cardiac tissue) PMID:24006456
- Col6a1: located in, HDA (produced by fibroblast of cardiac tissue) PMID:24006456; IEA; ISO PMID:18400749
- Col6a2: located in, HDA (produced by fibroblast of cardiac tissue) PMID:24006456; IEA; ISO PMID:18400749
- Col6a3: located in, IDA PMID:10444069
- Col6a4: located in, IDA PMID:18400749
- Col6a5: located in, ISO PMID:18400749
- Col6a6: located in, IDA (part of calcaneus) PMID:24563484
- Col8a1: located in, HDA (produced by fibroblast of cardiac tissue) PMID:24006456
- Colec11: is active in, IBA | located in, HDA (produced by fibroblast of cardiac tissue) PMID:24006456; ISS; IEA; ISO
- Comp: located in, IDA PMID:17588960; HDA (produced by fibroblast of cardiac tissue) PMID:24006456; IDA PMID:26746240; IDA PMID:32747625; 2 more
- Cp: located in, IDA (part of plasma) PMID:16436657; EXP PMID:16906150; HDA (produced by fibroblast of cardiac tissue) PMID:24006456; ISS; 2 more
- Cpa3: is active in, IDA PMID:15173164; IBA
- Cpe: is active in, IBA | located in, HDA (produced by fibroblast of cardiac tissue) PMID:24006456; ISS; IEA; ISO
- Cpq: is active in, IBA | located in, HDA (produced by fibroblast of cardiac tissue) PMID:24006456; ISS; IEA; ISO
- Cpxm1: is active in, IBA | located in, IDA PMID:10073577; HDA (produced by fibroblast of cardiac tissue) PMID:24006456; IEA
- Crb1: located in, EXP PMID:14684155; IEA
- Creld2: located in, IDA PMID:21729698
- Crh: is active in, IDA PMID:37669667; IBA; IEA; ISO | located in, TAS; IEA; ISS; ISO
- Crhbp: is active in, IBA; ISO | located in, IDA PMID:15976007; ISS; IEA; ISO
- Cripto: is active in, IBA | located in, IDA PMID:10640699; IDA PMID:12052855; ISS; IEA; 1 more
- Crisp1: is active in, IBA | located in, IEA; ISO; ISS PMID:10580147
- Crlf1 (cytokine receptor-like factor 1): is active in, ISS (part of CRLF-CLCF1 complex); IEA; ISO | located in, HDA (produced by fibroblast of cardiac tissue) PMID:24006456; IEA; ISO
- Csf1: is active in, IBA | located in, HDA (produced by fibroblast of cardiac tissue) PMID:24006456; TAS; IEA; ISO
- Csf2: is active in, IBA | located in, IDA (part of keratinocyte) PMID:21148126; IDA PMID:7690439; IEA; ISO
- Csf3: is active in, IBA | located in, TAS; IEA; ISO
- Csn1s1: is active in, IBA | located in, IDA (part of mammary gland milk) PMID:16106354; IDA (part of mammary gland milk) PMID:21789179; IEA
- Csn1s2a: is active in, IBA | located in, IDA (part of mammary gland milk) PMID:16106354; IEA
- Csn2 (casein beta): is active in, IBA | located in, IDA (part of mammary gland milk) PMID:16106354; IDA (part of mammary gland milk) PMID:16698927; IEA; ISO
- Csn3: is active in, IDA PMID:16698927; IBA | located in, IEA; ISO
- Cst3: is active in, IBA | located in, HDA (produced by fibroblast of cardiac tissue) PMID:24006456; IEA; ISO
- Cst7: is active in, IBA | located in, IDA PMID:28178353; IEA; ISO
- Cst8: is active in, IBA | located in, IDA (part of caput epididymis) PMID:7619504; IEA
- Cthrc1: located in, HDA (produced by fibroblast of cardiac tissue) PMID:24006456; ISO; IEA
- Cts7: is active in, IBA | located in, IDA (part of trophoblast giant cell) PMID:18776147; IEA
- Cts8: is active in, IBA | located in, IDA (part of trophoblast giant cell) PMID:18776147; IEA; ISO
- Ctsb (cathepsin B): is active in, IBA | located in, IDA PMID:12782676; HDA (produced by fibroblast of cardiac tissue) PMID:24006456; IEA; ISO
- Ctsd: is active in, IBA | located in, IDA PMID:19710420; IEA
- Ctsg (cathepsin G): is active in, IBA; ISO | located in, ISS; IEA; ISO
- Ctsh: is active in, IBA | located in, ISS; ISO; IEA
- Ctsk: is active in, IBA | located in, IDA PMID:12782676; IEA; ISO
- Ctsl: is active in, IBA | located in, IDA PMID:10716919; IDA PMID:12417635; IDA PMID:12782676; IDA PMID:9310336; 2 more
- Cx3cl1: is active in, IBA | located in, EXP PMID:10382755; IEA; ISO
- Cxcl1: located in, IDA PMID:10725737; IDA (part of peritoneal fluid) PMID:12055258; IDA PMID:16618742; IDA PMID:18559975; 6 more
- Cxcl10: is active in, IBA | located in, IDA PMID:11894098; IDA PMID:17277142; IEA; ISS; 1 more
- Cxcl12: is active in, ISS; ISO | located in, IEA; ISO
- Cxcl13: is active in, IBA | located in, IDA PMID:23460747; IEA; ISS; ISO
- Cxcl15 (C-X-C motif chemokine ligand 15): is active in, IBA | located in, IDA PMID:10228029; IEA
- Cxcl16: is active in, IBA | located in, IDA PMID:11017100; HDA (produced by fibroblast of cardiac tissue) PMID:24006456; ISO
- Cxcl17: is active in, IBA; IEA | located in, ISS; IEA; ISO
- Cxcl2: located in, IDA (part of peritoneal fluid) PMID:12055258; IDA (part of brain) PMID:16239543; IDA PMID:16618742; IDA (part of keratinocyte) PMID:21148126; 3 more
- Cxcl9 (C-X-C motif chemokine ligand 9): is active in, IBA | located in, IDA PMID:17277142; IEA
- Cyb5d2: located in, IDA (part of brain) PMID:19968755; IEA
- Dag1: located in, HDA (produced by fibroblast of cardiac tissue) PMID:24006456; TAS; IEA; ISO
- Dand5: is active in, IBA | located in, NAS PMID:15466485; IEA
- Dao: located in, IDA PMID:27670111; IDA PMID:33484270; IEA; ISO
- Dcpp1: is active in, IBA | located in, IDA (part of oviduct) PMID:16239302; ISO
- Ddt: is active in, IBA | located in, IDA (produced by macrophage; existence overlaps cellular response to lipopolysaccharide; part of blood plasma) PMID:21817065; ISO
- Defa1: is active in, IBA | located in, IDA PMID:11248802; IEA; ISO
- Defa2: is active in, IBA | located in, IDA PMID:11248802; IEA; ISO
- Defa20: is active in, IBA | located in, IDA PMID:21041494; IEA; ISO
- Defa24: is active in, IBA | located in, IDA PMID:21041494; IEA; ISO
- Defa3: is active in, IBA | located in, IDA PMID:11248802; IEA; ISO
- Defa4: is active in, IBA | located in, IDA PMID:21041494; IEA; ISS; ISO
- Defb1: is active in, IBA | located in, IEA; ISS; ISO; ISO PMID:21115716
- Defb14: is active in, IBA | located in, IEA; ISO PMID:21115716
- Defb4: is active in, IBA | located in, IEA; ISO; ISO PMID:21115716
- Dhh: is active in, IBA | located in, EXP PMID:33063110; TAS; IEA; ISO
- Dipk2a: is active in, IBA | located in, IDA (part of mesenchymal stem cell) PMID:24269490; ISS; IEA; ISO
- Dkk1 (dickkopf WNT signaling pathway inhibitor 1): is active in, IBA | located in, IEA; ISO; ISS PMID:10495270
- Dkk2 (dickkopf WNT signaling pathway inhibitor 2): is active in, IBA | located in, IEA; ISO; ISS PMID:10495270
- Dkk3: is active in, IBA | located in, HDA (produced by fibroblast of cardiac tissue) PMID:24006456; IEA; ISS PMID:10495270; ISO PMID:10570958
- Dmkn: is active in, IBA | located in, IDA PMID:15256262; IEA
- Dnajb11: located in, IDA PMID:20335479
- Dnase1l3: located in, EXP PMID:12095301; EXP PMID:15796714; EXP PMID:27293190; IEA; 1 more
- Dnase2b (deoxyribonuclease II beta): located in, IDA PMID:10497274
- Dpep1 (dipeptidase 1): located in, ISS
- Dpysl3: located in, ISS; ISO; IEA
- Draxin: is active in, IBA | located in, IDA PMID:20621059; IEA; ISS
- Dsc3: located in, IDA (part of trophectoderm) PMID:17015624
- Dspp: located in, IDA PMID:25027178
- Ecm1: located in, IDA PMID:21217760; HDA (produced by fibroblast of cardiac tissue) PMID:24006456; IDA PMID:7608209; IEA
- Ecrg4: is active in, IBA | located in, EXP PMID:20404145; IDA PMID:20404145; IEA; ISO; 1 more
- Edn1: is active in, IDA PMID:24722437; IBA | located in, IDA (part of plasma) PMID:15314687; IEA; ISO
- Efemp1: located in, HDA (produced by fibroblast of cardiac tissue) PMID:24006456; ISS; IEA; ISO
- Efemp2: located in, HDA (produced by fibroblast of cardiac tissue) PMID:24006456
- Egf: is active in, IDA PMID:12761849; IDA PMID:22822073; IDA PMID:6248866; IDA PMID:7752576; 2 more | located in, IDA PMID:7641815; IDA PMID:8240367; TAS; ISO; 1 more
- Egfbp2: is active in, IBA | located in, IDA PMID:1918045; IDA PMID:1959648
- Egfl7: is active in, IBA | located in, IDA PMID:14592969; IDA PMID:15162510; IEA
- Emc10 (ER membrane protein complex subunit 10): located in, EXP PMID:28931551; IDA PMID:28931551; IEA; ISO
- Emilin1: located in, HDA (produced by fibroblast of cardiac tissue) PMID:24006456; TAS; IEA; ISO
- Enho: is active in, IEA; ISO | located in, IEA
- Enpp1: is active in, IMP PMID:12817751; TAS (part of serum) PMID:32234503; IBA; ISO PMID:28592560; 1 more | located in, EXP PMID:23041369; IDA PMID:8223581; IEA; ISO
- Enpp2: is active in, IBA | located in, EXP PMID:17208043; EXP PMID:19329427; IDA PMID:21240269; IEA; 1 more
- Epgn: is active in, IDA PMID:11278323; IBA | located in, IEA
- Epo: is active in, IBA; ISO | located in, IDA PMID:15016652; TAS; IEA; ISO
- Epor: located in, EXP PMID:2175360; IEA; ISO
- Ereg: is active in, IGI with Egfr PMID:28783046; IBA; ISO PMID:28783046; ISO PMID:9556621 | located in, IDA PMID:9337852; ISS; IEA; ISO
- Erfe (erythroferrone): is active in, IBA | located in, EXP PMID:22351773; IDA PMID:22351773; IDA PMID:24880340; IDA PMID:32602701; 2 more
- Esp1: located in, EXP PMID:16208374; IDA PMID:16208374; EXP PMID:20596023; IEA
- Esp15: located in, IDA (adjacent to vomeronasal sensory neuron) PMID:17935991; IEA
- Esp16: located in, IDA (adjacent to vomeronasal sensory neuron) PMID:17935991; IEA
- Esp18: located in, IDA (adjacent to vomeronasal sensory neuron) PMID:17935991; IEA
- Esp22 (exocrine gland secreted peptide 22): located in, IDA PMID:24089208; IDA (part of acinar cell; part of lacrimal gland) PMID:24089208; IEA
- Esp23: located in, IDA PMID:17935991; IEA
- Esp24: located in, IDA (adjacent to vomeronasal sensory neuron) PMID:17935991; IEA
- Esp3: located in, IDA (adjacent to vomeronasal sensory neuron) PMID:17935991; IEA
- Esp31: located in, IDA PMID:17935991; IEA
- Esp34: located in, IDA PMID:17935991; IEA
- Esp36: located in, IDA PMID:17935991; IEA
- Esp38: located in, IDA PMID:17935991; IEA
- Esp4 (exocrine gland secreted peptide 4): located in, IDA (adjacent to vomeronasal sensory neuron) PMID:17935991; IEA
- Esp6: located in, IDA (adjacent to vomeronasal sensory neuron) PMID:17935991; IEA
- Esp8 (exocrine gland secreted peptide 8): located in, IDA (adjacent to vomeronasal sensory neuron) PMID:17935991; IEA
- Eva1c: colocalizes with, IBA; IEA; ISO
- F12: is active in, IBA | located in, IMP PMID:15351846; IEA; ISO
- F5: is active in, IBA | located in, IDA (part of plasma) PMID:10669158; IDA PMID:12816857; IEA; ISO
- F7: is active in, IBA | located in, TAS; IEA; ISO
- Fabp3: located in, IDA (part of blood plasma) PMID:23141496; IEA; ISO
- Fabp5: located in, IDA PMID:29531087; IEA
- Fam20a: is active in, IBA | located in, EXP PMID:15676076; HDA (produced by fibroblast of cardiac tissue) PMID:24006456; IEA; ISO
- Fam20c: is active in, IBA | located in, IDA PMID:17369251; HDA (produced by fibroblast of cardiac tissue) PMID:24006456; IEA; ISO
- Fam237a: located in, IDA PMID:32713278; IEA; ISO
- Fam3b: is active in, IBA | located in, NAS PMID:12160727; IEA

GO term: extracellular region
The space external to the outermost structure of a cell. For cells without external protective or external encapsulating structures this refers to space outside of the plasma membrane. This term covers the host cell environment outside an intracellular parasite.
Identifier: GO:0005576
Synonyms: extracellular
Parent terms: is a cellular anatomical structure
Child terms with annotated genes: external encapsulating structure (570); hyaluranon cable (2); synaptic cleft (33); extracellular organelle (138); mucus layer (12); blood microparticle (10); perivitelline space (1); perisynaptic space (4); extracellular protein-containing complex (174)
